nuclear RNA-directed RNA polymerase complex
Homo sapiens, Gene Ontology annotations

A complex required for RNAi mediated heterochromatin assembly. In S. pombe this contains RNA-directed RNA polymerase, a putative helicase and a protein containing a pap25 associated domain.

Identifier: GO:0031380
Synonyms: RDRC
Parent terms: is a RNA-directed RNA polymerase complex; is a nuclear protein-containing complex
Aspect: cellular component
Evidence codes: IBA biological aspect of ancestor; IC inferred by curator

Genes annotated directly (2):
- TENT2 (terminal nucleotidyltransferase 2): part of, IC PMID:15070731
- ZNFX1 (zinc finger NFX1-type containing 1): part of, IBA
